neuromuscular junction development
Homo sapiens, Harmonizome dataset GO Biological Process Annotations 2025

A process that is carried out at the cellular level which results in the assembly, arrangement of constituent parts, or disassembly of a neuromuscular junction. (Gene Ontology, GO_0007528)

Link: http://amigo.geneontology.org/amigo/term/GO:0007528
Set type: biological process
Association: gene-biological process associations from curated gene annotations
Measurement: association by literature curation

Genes (21):
AGRN, ANK3, CACNB2, CHRNA1, CORIN, DCTN1, DNAJA3, DOK7, DVL1, F2R, GPHN, KY, LRRK2, MUSK, NEDD4, NEDD4L, PDZRN3, PPFIBP1, PPFIBP2, TNNC1, ZC4H2
